Organism: Homo sapiens
Source: GTRD 20.06 (part 2 of 2)
Method: at least one ChIP-seq meta-cluster of the factor in the promoter, -1000 to +100 bp from the transcription start site

Bound genes, continued:
ZNF335 ATP6V0A1 PIP4P2 CUL2 AK9 PDGFD ENSG00000204709 ENSG00000253695 BCO1 NKAP SF3A1 PDCD2 MIR4799 ENSG00000272921 LINC00620 AC010761.2 SPRYD7 CLN5 PYROXD1 THAP7-AS1 ENSG00000259066 PPP1R3E ZNF576 IL20 COPA
AVPR1B CLMP RNU4-71P SLC4A1AP C16orf95-DT DPF1 PSMC1 MCM3AP SNX17 SHKBP1 FAAP20 CFAP73 FER STX4 CDC50A G6PD PPP3CB-AS1 CDCA5 MT-TY DNAJB12 KDM1A NDEL1 LINC02739 ANKRD19P AC020910.5
AC012313.9 YJU2 LUZP1 CDK12 THRAP3 SLC39A6 RABAC1 ENSG00000259467 NOTCH2P1 ENSG00000236617 CORO1C VPS13D ENSG00000254929 GINS1 RAF1 ZMYND8 MAD2L1BP RNF113A CDCA2 BANP ENSG00000258539 LRRC46 FOXJ2 SEMA3A MRPS35
SNORD26 ADD3-AS1 SPAG4 EIF4E2 CBX4 DENND2B SLC30A10 SUGT1P3 MARCHF6 C1orf74 MRPL12 PROCA1 PARP6 UQCC6 PRC1 NECAP2 ZNF277 SLC25A5 KRAS HSPBP1 ZNF280C ZNF222 ENSG00000267174 RABGGTA BAG6
TMPO AC005614.1 PNPLA8 NCOR2 PAM ZNF225 RFTN1 ARHGEF6 PHGDH HOXB1 EIF3F GABPA CDK8 CEP162 SNX3 ALCAM IMPG1 RNU6-955P PACSIN2 JADE2 AJ003147.2 ADGRL1 RTN4 WDR76 CCDC174
BRWD1 ATP9B NCBP2 LINC01623 ABCA3 UBE3C INTS3 IMPDH1 DENND4A ACTR3C PNISR SMG7-AS1 CLIP1 C1orf159 HNRNPD AC134043.2 BLACAT1 HES4 PLCXD1 YARS2 RNF185 MED21 G6PC3 LOC124904695 CSNK1G3
C1QBP ENSG00000244649 RPL26 TNIP1 ACHE ZC3H6 HNRNPK HIGD2B KPNB1-DT SNORD58B ENSG00000228350 ZSCAN22 ADAMTS17 MDP1 ZKSCAN8 HOMER2 UBE2T ENSG00000259424 ARL6IP1 PDCD6IP SYT14 POLR1C KLK2 FBXO36 ZBED8L
QRICH1 LINC02614 NSFL1C MEPCE FMO4 NDUFC2-KCTD14 EME2 ZNF283 PHAX MON1B METTL9 KLKP1 AC139530.1 NPLOC4 AC009126.1 COPS7A BUB1B ATXN7L1 ZNF227 C11orf65 PDE4D TRIAP1 C19orf25 MTG1 ST7-AS1
TNPO2 SUGT1-DT GPAT3 PLEKHA6 C9 LINC01275 C19orf12 EXD2 COX7A2L STEEP1 HSPD1 CHST11 TEFM INPP5B ATPAF1 PDS5A DYNC2I2 CAMSAP2 UQCRQ AC106028.2 MAP3K21 AL137856.1 NDUFAF7 ESYT1 RGS20
TMEM135 ARHGAP28 TARBP2 DNA2 ENSG00000246889 WDR31 CELF1 TPM3P9 D2HGDH C5orf15 GDF5 INTS10 XKR4-AS1 BEST3 NEK9 CNOT9 AC091212.1 SLC60A2-DT PPIH AFG3L1P HINT3 CLDN14-AS1 SREK1 NKIRAS1 NUCKS1
SGK1 KANSL1-AS1 MON1A HIST1H3B TBC1D2 AC092944.1 TBX21 MRPS2 WDR93 MIR1302-3 NFKB2 PPP6R3 CARD8 AC023389.1 PEBP1 AL355482.1 ASB5 ENSG00000260669 RAB9A PLEKHA8 DNAJC3 RGS7 SLC6A12 AC068831.6 ARHGEF37
ADHFE1 IFNAR1 SLC25A1 DLX6 RIOK2 PRSS35 ELOVL2-AS1 PRPSAP1 FGD4 KYAT1 AC073525.1 FAM241B ZBTB14 LGALS3BP DHRS4 TRPV2 LOC127814295 CDC42SE1 APTX ZNF789 MIR194-1 GLDC AP001267.2 VPS72 PHLDA3
PTPN2 ZNF786 LBR ERBB3 MFF FOXP4 PCID2 ENSG00000269519 AC093010.2 P3H4 CCNO-DT PLEKHH1 MFSD6 ATCAY UFL1 PHKA2 SOX8 MYO1A USP53 ASIC1 USPL1 C17orf58 NASP MRPS18C ENSG00000236352
ZNF271P SLC7A7 LASP1 SARS2 BTAF1 ENSG00000283403 ENSG00000283189 TM7SF3 DDB2 ZNF567 GTPBP2 WIPF2 RPL37A EPC1 UBA1 KCTD21 PIK3R3 ENSG00000280344 MRPS34 WDTC1 LIMA1 TM9SF4 LINC01535 IGSF9 CAMK2D
CTNNA1-AS1 ENSG00000243479 ENSG00000228201 ENSG00000186301 DARS1 PXN-AS1 HMGN4 NAGLU ZNF649 FRG1HP POLR2F-AS1 EMG1 PTK6 NFKB1 SARAF PCIF1 MRPL41 TMEM167B ENSG00000224086 TRMT2A MIR3661 PUS1 NR1H2 CZIB-DT NDUFC2
SHF NSUN5 CWC25 TMT1B ISY1 ZNF232 FAM229B MTHFR ADSS2 ITGB1-DT CDKN2C JOSD1 ANKRD55-AS1 GFM1 TEDC1 NUP107 SNHG32 ARB2A RELA OPA1 HTR3A VPS29 ENSG00000262633 SNORA15B-1 ENSG00000269749
SETD5 PLK4 FRG1 ZNF616 PAIP1 RWDD1 TMEM267 ENSG00000273297 ZNF787 CIMIP5 VPS36 SLC24A1 SNX12 HOMER1 RCOR1 SNHG7 TOLLIP TMEM168 RNF43 SNX10-AS1 NAPA STRA6 EWSR1 AKT2 ADGRL1-AS1
LOC124904542 TFEB MRPL22 RNU12 GORAB-AS1 ENSG00000215067 DMAC2L LONRF1 PEX14 DHX8 MARK1 NR1H3 DCTN6-DT DNM1L NCAPD2 MIR4727 ENSG00000258457 LYPLA2 DUS1L TMEM254 AGGF1 MRPL38 HJV ZNF181 DUSP11
ENSG00000283208 SYNRG HM13 NRXN2 TMBIM6 DMAP1 BHLHE40-AS1 KIN GART LYSMD1 NUF2 DDX3X COL6A2 TP53BP2 ACTR1A CCND3 EBNA1BP2 ACOT13 NEIL1 ENSG00000272677 LMBRD1 TMEM101 SLC35A3 NUB1 SLC7A2
RBM6 SLC25A15 MRPS14 WWTR1 STAT3 ETV2 AGPAT4 NDUFA6-DT FAM114A2 POMP STEAP1 IST1 MIR3926-2 PYURF IPO13 YAP1 ZER1 ENSG00000180385 ENSG00000255790 TUBGCP3 DOHH ASCC1 KANSL3 ARL6IP6 ATP2B4
EEF1G NRG2 COL14A1 PTPN21 EPN3 RNA5SP146 ZCCHC4 NKIRAS2 AL021878.2 YES1 NRM ANKRD17 METTL1 TAF5 ART5 ENSG00000214439 PTOV1 TMEM170A EXOSC8 AHI1-DT FAM151B-DT LLPH OCIAD1 ENSG00000235910 ENSG00000254732
ENSG00000214646 ENSG00000254635 PRANCR ENSG00000248101 CDC37 ZBTB41 RRAS RPS4X LINC02846 AC008572.1 SH2D5 TEX38 MRPS12 SPOP ENSG00000203761 VPS45 ALG10B CEP95 MACF1 SMARCAD1-DT CYB5D2 HMGN1 CALR ZNF839 PPP1R12B
GPX8 AKR1A1 MBTD1 ZMAT2 RESF1 AL390037.1 RCC2 CATSPERG SLC25A19 AC005540.1 NHLRC3 MCAT ENSG00000268870 C17orf75 YAF2 RPL34-DT INTS4 GRK6 SMAP2 GLUD1P3 ENSG00000239911 MRPL16 HSPA1B ZNF792 LINC03146
TSC22D4 VPS51 ARL14EP SMG5 DISC1 ENSG00000280426 JAK1 BMS1P4 RARS1 ENSG00000260729 TTC32 PBK PGGT1B ATP5F1B SNORD48 PLEKHM3 MCCC2 SLC39A3 SCG5-AS1 ZNF382 RGS10 ENSG00000236591 ZNF609 AC079305.1 RUVBL1
NFIB ATAD3A CCDC157 ENSG00000227543 TRABD ANKRD10 SNRPD3 ANKRD18B EMG1-1 ENSG00000232065 CASZ1 LINC01569 FRAS1 KRTCAP2 MIR4515 MAF1 AC135178.4 BLOC1S5-TXNDC5 AC004803.1 ZNF573 C19orf47 CCDC38 ZNF767P ZNF394 SON
C1RL TNRC6B TOB2 ZZZ3 RPSAP31 SNX18 ENSG00000144455 ZNF341-AS1 LCN15 ENSG00000247570 MTPAP ZNF225-AS1 SLC68A1 NOC3L AC092279.1 E2F7 RNU6-678P RPS12 OTULIN RSAD1 RNF216P1 ABCD3 PRMT7 AL360012.1 CLCN3
ENSG00000279306 BCRP2 MPHOSPH6 CCDC146 ENSG00000272869 IMMP1L TCEA1 RNU6-92P ATP5MF-PTCD1 UBR1 SEPTIN7P13 ENSG00000271991 GTF2H4 RFXANK ENSG00000234564 MIR6781 MIR1538 BRD3 ATE1 COL9A2 XPNPEP1 RHOQ UBR2 PRMT9 ANKIB1
FDXACB1 MICALL1 ZNF784 SLC9D1 CCSER2 TRIM26 VPS16 AC034102.3 INTS1 DHDDS ENSG00000279865 VAT1 PSMF1 DNAJC6 ST7-OT4 SCAF11 CIMAP1C ITGB3BP CFAP298-TCP10L FGD5-AS1 FAM228B NUBPL ENSG00000235354 LURAP1 MCOLN3
ENAH RFC1 LOC101927608 SNHG28 SRSF11 LRP3 PLEKHG5 RLF CEBPA-DT PROSER1 LOC124903670 YBX3 ZNF827 ZBED4 BRPF1 PGAM1P5 KLHL27 SLTM MFGE8 MRPS22 AP4M1 ADAP2 SPATS2 NR2F6 TCERG1
RNU6-1013P TRIB3 KMT2B GPRC5C LRRC42 TSKU MINCR ZNF274 VDAC3 KLHL42 PHF20 PNPO SUPT7L MT2A FOXRED1 PCNX3 H3C9P EP300 ENSG00000260342 TRIB1 HSPE1-MOB4 MRPL48 GRM2 SLC25A40 BRINP2
WDR46 MAPK9-DT FIRRE DPM3 CHD9 IDE CSNK1A1 ENSG00000259130 SIX2 GOSR2 RPS27 TGS1 CTDNEP1 ENSG00000230866 MIR762HG SMG8 C21orf58 COX20 IPO7 CACNA2D4 PPP4R3A ENSG00000257808 PPP1R13L FLOT1 PAMR1
PCBD2 ELK4 WAC PRAME PNMT COMMD4 ENSG00000250299 ZNF273 ESD PI4KA AC010761.5 RPL32P27 FGD6 FRS2 TRAV8-6 DOC2A ZNF426 H4C8 AURKAIP1 MRPL55 BBS1 ENSG00000178636 GRN SRRM5 RPL22
ZC3HC1 ETFDH APOO PLEKHG2 RPS20 FLI1 Z82244.2 UNC13A CDC42EP4 PLEKHM1 AMDHD1 AGBL5 PHF21A KIF15 LSR RPS15A ENSG00000228242 LINC00327 ENSG00000245958 AC051619.8 RPS9 LAMTOR2 ANKRD13A TBC1D13 PPP2CA
AC016590.1 LDLR NXT2 TMEM79 TBX18 TENT2 SP4 SRCAP SNRPD1 UIMC1 ENSG00000280177 SNRNP35 ZDHHC6 KLHL12 PRDM10-DT RPLP0P6 FEM1B FBXO4 KAT7 ANKRD11-AS2 ENPP3 PLOD3 SLC3A2 ADGRE5 RPS7
AC009654.1 PCSK6 VPS26C KMT2A TMEM9B RND2 ZNF554 CXCL8 MKS1 ZSCAN23 ILF3 PLXDC1 ENSG00000278952 WDR12 MIR4273 ANKRD7 AC242426.3 NME1-NME2 SNORD59A DEPDC7 NBAS ENSG00000219993 PTCH2 CCNO WASL-DT
METAP2 CST9 REX1BD ISG15 RNU6ATAC34P AP1G2 PFKP ZNF212 ZNF585A AC142472.1 TMCO1 ZSWIM8 ENSG00000256950 NCOA4 RPL7L1 FAM151B RND1 MECR CATSPERD MGAT1 LRRC37A5P SNAP47 JTB TNFAIP1 ZNF850
NOL8 USP54 RNF121 LOC124901355 CNTRL ACTN1 ATF7-NPFF ENSG00000276784 AC008686.1 EYA1 IRAK4 ENSG00000213228 LMNTD1 TNPO1 GFI1 DNLZ MRM3 POLR2H ZFP64 PIGG AL034428.1 MT-TC ATP5F1C LMNB1-DT PLCXD2
AC005256.1 RPS6KA2 ZNF234 SELENOM ENSG00000256861 ENSG00000163156 RPL34 AC137590.2 PLEKHG1 IFT56 MYRFL TAF3 WIZ RAB5B ENSG00000232909 DPAGT1 ENSG00000228393 SUPV3L1 ENSG00000228327 RAB11FIP5 ARL8B PATL2 ADCK5 KMT2C PCNX1
DDX5 RASGRF1 STX16 AJ003147.1 ENSG00000271109 ITSN1 LCA5L PIGU JMJD1C ENSG00000276991 SNORD54 RAB18 AURKA SLC25A37 MORF4L1 UBE3D SMARCD1 AL133481.1 ZNF644 ELAVL1 SLC19A2 FANCE RWDD2B ZNF680 ZMYM5
TXN2 MEF2C TP53RK SRFBP1 FASTKD5 ENSG00000233797 EEF1AKMT3 ENSG00000261886 ENSG00000141979 LINC02453 AC084018.2 FOXO1 CFAP20 SATB2 NFE2L2 RPL37A-DT RDM1P5 SEC11C PDE8A REEP3 ENSG00000267422 SEPTIN6 SLC13A4 AC011445.2 GAS7
OVCA2 VANGL1 LMNA GCLM ZNF473 MARCHF3 HSPE1 EPB41L3 ENSG00000215790 NOL7 MRPL18 MIDN MTR MPP7 SUPT3H RPTOR SRSF7 FKBP14 AL353708.3 DNM1 TMC7 TJP3 KAZALD1-DT BRCA1 SCAND1
PRDM5 ARPC2 LINC01010 LOC101929408 SVOP AC112220.2 KANSL1 LRPPRC LOC105379342 CEP89 HOOK2 SOBP PAM16 DYRK3 ENSG00000237945 PRPH MNT EFCAB14 TRIP11 METTL18 ADNP HSD17B6 SNF8 PIGC ENSG00000279601
EMC3 PRR11 KIAA0753 MAP3K4-AS1 WDR25 SNHG17 ENSG00000273571 ZNF26 CCDC88A TSNAX-DISC1 GPR6 ACSF3 API5 BEND6 FOXP4-AS1 PTPN14 ENSG00000267280 HYCC2 H3-3B METTL2B STOML1 PSPH ACP2 ATXN2L CCDC77
RPL26L1 TTC4 ZFP30 TMEM231 REPS1 BLOC1S5 AC103925.1 CFAP221 AF129075.2 SNORA13 GOLIM4 LRRC8D TAF1B DPH6-DT DDX23 JAGN1 EEF1A1P23 SRP19 ZNF256 RPL26L1-AS1 PPP1R12C VWA8-AS1 ZNF25 IKZF4 ELP1
HDAC9 USP3 ENSG00000279394 GEMIN7 SNRPB2 NMT1 FBXW7 CERS5 UBE4B SGPL1 DOCK7 ZNF613 AC022146.2 GINS3 MCM6 ATAD2 HELB SETX PSTK ENSG00000267676 CDIPT ZNF646 ESS2 ZNF92 ENSG00000250061
LDHA SNRNP27 INPP5K LOC124904154 GTPBP3 ENSG00000214999 DCAF8-DT ZNF704 NAGPA PFKM STK10 FRRS1 AC073314.1 UBE3B NXN C19orf48P ARID5B UBE2L3 ODR4 KLC2 PCDHGA11 CRKL ENSG00000120341 SLC16A1 NPRL3
TUBGCP2 CBX1 COMTD1 KLRG2 AP003174.1 AC022148.1 CARD8-AS1 PTCH1 TAF11 KATNAL1 DTWD1 CEP128 CAND2 H4C3 TCEANC2 NBEAL2 CHMP4B PAFAH1B3 PPP1R9A CFAP74 CIZ1 NF1 ATP1A1 KLHDC9 CLASP1
RPSAP10 ENSG00000256155 DNAJC28 MLST8 KLHDC10 EP400P1 IFRD1 ARMC8 AC005332.4 AL033528.2 APOBEC3C PREX2 HEXA-AS1 ACP3 RNU6ATAC IL20RA VMA12 RPL15 ENSG00000267144 LINC01547 ATP6V1G2-DDX39B UQCC1 HLTF STAT6 ENSG00000156273
UBXN2B DDX55 TPGS1 KIF21A ZC3H10 GMEB1 STAG3L5P ERCC1 LDHB NBR1 DMC1 RSPH3 ASAH2B ENSG00000257488 IFI6 DNAJB11 ADAMTS1 DPP9 RNF146 SMIM13 ENSG00000235647 CFAP298 ENSG00000168852 TAFA2 MYL6B-AS1
SFSWAP LOC105372480 MTOR FIS1 FBXO22 LOC105370532 WDPCP TOMM22 COASY MIR4500HG ENSG00000245330 HCFC1R1 NSRP1 NOL11 HRCT1 SNORD25 ENSG00000280161 RNU4ATAC HARS1 ZNF571 ENSG00000277108 PPM1L LINC03235 SMIM26 ENSG00000258186
LY6K LINC02288 ENSG00000255234 TLE6 APBA3 NDUFS2 FAM227B RASD1 ENSG00000226864 LOC105369167 ENSG00000253603 JMJD4 THEM4 CFL1 ZNF284 TBCCD1 CNIH3 TMA16 AGO3 MRPL30 ITPKA SNAPC5 POLR1H ENTPD1-AS1 IPO9-AS1
MIPEPP3 CISTR ZNF639 EMC4 RNASEK-C17orf49 METTL2A PFDN6 ZNF8-DT PSMC3IP RPL10A COPS2 FSIP2 EFCAB7 UBA2 LHB SAR1B CCDC25 CFLAR GPSM3 LRRC37B WRN DENR MID2 ZBTB35 MAP2K1
ACAT2 PSMB3 RFC3 SNAPC2 S100PBP NOSIP DAZAP1 KCTD8 DMXL1 ENSG00000064489 SNX2 EDC3 LRRC47 LOC101928796 GSG1L RASGEF1B ERN2 DLC1 ZNF165 IFI30 TADA1 DBF4B ACBD3 PPP2R2A AQR
XPR1 GALM PCM1 HDAC5 TSEN2 NDC80 DDX47 TSLIG2 LINC01409 GUCD1 TRMT44 PPHLN1 CHST4 DMTF1-AS1 LOC101929609 ATG101 PRPF31 AC114956.1 ENSG00000215154 MIR153-1 FAM216A FNDC3A B4GAT1-DT AC023509.3 DHX40
SLC7A6OS ESYT2 CIT KDM3A CSGALNACT2 UXT ILRUN-AS1 FAM120B CCDC71L SELENOH NT5M THBS1 AC006483.2 ZSCAN31 SLC9A1 MCF2L ZMYM6 SDSL MAML3 AL451085.1 TXNRD1 FGFBP3 C10orf88 ANK1 DGCR8
UBQLN4 CAPN10 PHOSPHO2 PRRC2C CKB COPS7B SLBP CDK16 ZNF490 TRIM33 ENSG00000245281 TIGD6 BCAN-AS2 WDR11-DT DNAI4 PDE6D RSL24D1 SEC22B TRIM46 VIM PCSK6-AS1 COQ10B NCOA7 KRT8 RRP15
DAP-DT KDM3B ENSG00000227036 DCLRE1C FMC1 MTFR2 TRDMT1 PEX3 FLJ33534 EIF5A ENSG00000283619 ENSG00000258691 ATG4C AC025287.2 RPS25 TCAF1 ZBTB37 LINC01411 SUPT5H LINC00853 MPHOSPH9 SPRED2 OCLN VPS35L SYMPK
SH3YL1 ENSG00000255966 HEXA ENSG00000200084 RCC1 NFATC3 TMEM41A DNAJB1 SLC25A53 SLC14A2 B4GALT7 MRPS31P5 TLE1 CDC42BPA ENSG00000269476 CDC42 PLAGL2 RRS1-DT RP9P GFUS WWP2 VPS33B-DT STX10 ALG5 MRPL19
OBSCN-AS1 CSGALNACT2-DT IGFL4 ACTR8 ULK3 AC131934.1 DOCK7-DT MBTPS2 GABBR2 TRIM47 EPCIP-AS1 VTI1A HCG18 NUP205 EPRS1 LINC02236 CTTN CCNC MTERF4 RUBCN METTL15 DNAJC8 MIRLET7IHG TBC1D19 ENSG00000258325
GEN1 RRN3P1 ENSG00000276302 FOXJ3 PRDX4 DNAJC25 CIC SERP1 IRF9 AP000347.2 SF3B3 RNF150 FBF1 MIR4716 AC023790.2 AC012467.2 RASSF3-AS1 AKIRIN2 TMEM45A LINC02983 KLHDC2 METTL25 OBI1-AS1 RBM28 ENSG00000260430
LRRC59 IGHMBP2 U2AF2 NDUFA6 STAT1 LOC122526780 HSP90AB1 POC1B-GALNT4 CASP7 MICOS13 MRPL24 PRIM1 HMBOX1 PTPRF AC022509.4 SNAPC3 ARIH1 TRAM2 NGDN AL162171.1 NMNAT1 CDIPTOSP ENSG00000267740 FAM185A FCHO2
NSG2 ABITRAM IPPK ENSG00000279799 MCC PEMT KIF13B ENSG00000200304 TMEM116 EFHC1 FTCDNL1 TIMM22 CENPBD1P STMN3 BDH2 ENSG00000259235 HCG20 ILRUN MARCHF7 TCF12 SSBP1 AC005342.1 IER2 ACLY ZNF25-DT
ENSG00000154874 MINDY1 ATP11C ENSG00000255875 ENSG00000275011 LSG1 MMAB THOC6 RANGRF PMEL FAHD1 RSBN1 AC254629.1 RBM47 LPAR3 CFAP418 ARHGEF1 STAP2 ZSCAN16-AS1 Y_RNA MDM4 SEM1 CADPS2 TRIM39 ENSG00000249898
AC025887.1 TMEM259 HMGCS1 FBXO31 TYMS TTC28 TSLIG3C DCLRE1B ENSG00000177822 PA2G4 ENSG00000233509 ASAH1 WLS ZNF10 MAP3K11 MTTP RDUR SLC27A5 DGUOK PDE4A POLR3E C11orf52 BCAR3 HDAC8 ADAT2
PRKCE SNORD50B ARPC1A STXBP3 LRRC49 MTBP TUBE1 AC010327.5 VPS9D1 WDR62 ZFAND5 TMEM87B FKBP10 ZNF84-DT BSDC1 ZMAT5 ASH1L AL627171.1 PCSK1 EMB TDRD3 CELSR3 YARS1 AGL ACTL6A
KCTD9 ZBTB11 CCDC159 RABIF AC091271.1 STX18-AS1 NDUFS3 GGTA1 EIF2B3 RAD9B ABLIM1 APOBEC3D ENSG00000255471 ENSG00000164616 AP003119.3 LOC400622 CTNNB1 HSPA6 LOC100130612 ENO3 CENPL KHSRP ATP13A4 PDZD7 SCARNA2
ZNF747 NUDT3 ENSG00000255663 EIF2S3 ZNHIT3 ERMARD AC108134.2 ADRM1 DOP1B ENSG00000282682 MST1 SKP2 TIPIN TRMU NACA ZCCHC24 SYNJ1 ANKEF1 GXYLT2 TATDN2 PRKCQ-AS1 TDRD7 POLG-DT RING1 MFAP3
FABP5P3 SCAMP1-AS1 PHB2 EIF5A2 C2orf42 EOLA1 CAAP1 MTUS1 MPND MLLT1 PSMD12 ATP8B2 LRRC8A LINC01152 TSPAN10 GTF2H1 POLR2J4 AC245052.1 PLK3 N4BP3 MGLL DDX51 TRIM38 ARHGAP19 CCNE1
NEU1 RBM45 CHMP7 ALKBH3-AS1 ZNF521 ENSG00000205794 RAB11FIP2 ENSG00000257155 ZNF564 ADIPOR2 ENSG00000186448 PROSER3 COX15 TCF3 CUTALP RPL4 BOLA3 ENSG00000278993 ENSG00000226200 MTRF1 WDR89 LYSMD4 RPL41 NOTCH2NLA GOSR1
C1orf105 STK40 RBM7 MTRES1 DCTN6 TXNDC11 CDK5 ITPR1-DT ARG2 RPL6 YBEY CKMT2-AS1 ENSG00000257433 MIB2 AGK PRKRIP1 SOD2 H3-3A CPVL SNHG29 LENG8 SETMAR OSBP2 KLHL22 MIR1273C
ENSG00000250159 FASTKD1 CACYBP NPR1 ZNF24 TAF15 FIRRM CHMP1A E2F4 MARS1 PITPNM2 LYPD5 SNHG12 ANKS6 NCAM1 PEX16 AC008443.4 DHTKD1 PER2 ENSG00000258924 ENSG00000212127 GDF9 UBE2A MIR6508 GARS1
CACNA1A SAMD4B ZNF696 DYRK4 MDH1 TIA1 CD63 ZNF443 ALDH1A2 XRN1 LRRFIP2 PITPNM1 AGAP2 ENSG00000223398 SMC6 HACL2 SMIM12 SMG7 ZNF583 ADISSP NFIA-AS1 SMG1P3 SLC11A2 PGS1 PNMA2
POLR1HASP SIAH1 FBXO3 ATP1A1-AS1 ANKRD27 RITA1 ECH1 COMMD3-BMI1 LOC124903031 TRPC7 LOC124900275 MPI CHD3 SIPA1L3 VPS13B-DT COPB1 RIC8B MYO3A EMX2OS PTEN NEO1 AGBL5-AS1 OGFOD2 SCAPER BIVM
GFPT2 RNU5E-4P FBXO38 KBTBD4 SNORA50C ADNP2 UBE2Q2 POLR3D ARHGAP22 KNOP1 TFAM ANKLE2 ENSG00000228737 DHX33 MIS18A DRAP1 TMEM33 MRPL4 HMGXB4 SYTL2 AC108142.1 PIMREG ENSG00000267001 NCSTN RPS3A
VCPKMT ISY1-RAB43 PEX13 AAR2 AL353612.1 RPS29P25 GTPBP4 DDX50 UCHL1 ZNF875 KLLN FBXL19 PIKFYVE MIR7-3HG SDHAP3 CSF1 ZMPSTE24 KRABD2 RPL5 AVPI1 ENSG00000268992 PMAIP1 ADAM15 PIGO-AS1 GPN3
ENSG00000229666 ARF1 ARID2 LOXL1-AS1 ZNF582-DT MRPL44 SSX2IP VEZT NET1 TMEM100 RNU6-920P B4GALNT1 TOP3B COQ5 ENSG00000272562 AHCYL2 ENSG00000283549 LAMP1 FAN1 RCOR3 EEFSEC PIANP TIPRL DUSP19 PDZD2
ENSG00000267475 ADPRS PHACTR1 ENSG00000224505 KRIT1 ENSG00000224358 DEF8 LINC02987 USP15 PPP1R11 LINC00662 GBA1 DYNC2I1 MRPL53 OGT ZWILCH MIR320A SART3 WTAP SCG5 DLX4 TRNAU1AP GUSB HARS2 HSPB6
CEROX1 UBXN6 FAXDC2 SIRT6 H4C16 ITGA7 ENSG00000224311 GORASP2 IFNAR2 ZNF566 DHRS7 MTCH1 ZFHX2 ATP5MC2 ZNF112 BX323046.1 SLCO5A1 ENSG00000139323 LSM14A AADAT ALDH3A1 TGFBR2 BCL10 ENSG00000259088 ZNF793
NFKBIA IQCH-AS1 WDR13 POC5 TUT1 LMNB1 DPH7 ENSG00000250362 LINC02026 NDUFV3 RNU6-2 VWA5B1 KDM4B RCE1 MUS81 HUS1 TOB1-AS1 UBE2Q2P1 ZNF511-PRAP1 ZSCAN26 DDN MAP3K10 ASXL2 SELL MCM7
LRFN3 HSD3B7 FAM24B LATS1 SNORA15B-2 AL592431.1 HEMK1 TMEM54 MIS18BP1 NAPEPLD CCZ1P1 DLL3 AFG1L ENSG00000215447 ENSG00000232298 FIG4 S100A2 HPS5 CPM AC136628.1 SPEF1 AHCYL1 RGS9 ENSG00000225511 OR10AD1
PSEN2 DZIP1L MIR3121 PRCC ARRB2 NFATC4 ZCRB1 TXNDC17 RAB40B LIMK2 RRN3 RPL23A TMEM63A STX3 AMBRA1 IPMK GDAP2 SYP ABCF3 MTHFD2L MIR7-3 ZNF628 AP001269.4 MRPL3 ENSG00000249085
MITD1 TSNAX-DT VEPH1 POLG R3HDM2 ENSG00000248587 DNAJC7 TLCD3B HAS2 DYNLT3 BBIP1 FNTB BBS10 CNTNAP2 DDX59 AP3S2 LACTB2 SLCO5A1-AS1 ZNF862 LINC01664 TTI2 RUSC1 SRP9 ENSG00000260404 ERAL1
AC015849.2 GTF3C3 PCNX4-DT DPP8 ARFGAP3 IMMP2L ZNF3 ALDOA ZCWPW1 RPS14 NCAPG2 C2CD5 ENSG00000250770 CTSA XNDC1N SGSM1 SNRPB POLE3 CUL4A ZNF782 ATF6-DT LONP1 CASKIN2 PTPRG UBL7-DT
BRAF STX18 ENDOU KCNIP2 CROCCP2 TXNDC9 PGD MYO1C ENSG00000259054 ACOX1 KIAA1143 C1orf35 ADPGK PRKCH-AS1 SNRPA1 ASB6 YWHAE HSPG2 FSAF1 CBR3-AS1 CDK19 STAG1 ENSG00000258529 KCTD5 POLDIP2
CFAP57 ZNF736 MAN2C1 MAP1LC3B PCYT1A ENSG00000274430 SYNGR4 SLC25A5-AS1 SSBP4 GIPC2 LINC00869 YEATS4 WDR11 GLI3 ATG16L2 LOC124903629 CORO2A DDX39B-AS1 ENSG00000234789 PSMD9 RHOBTB3 CYB561A3 GPA33 ZNF502 TMEM14A
SLC2A1 BUD13-DT SHC4 ENSG00000279329 KRT18P12 HELQ KIAA1671 PRELID2 NRBF2 BNIP1 PPP2R5C RANBP1 ENSG00000226977 AFF4 TLL2 RRS1 HNRNPF XPO5 ZNF606 UTP18 PHF8 ENSG00000249740

Factor: ZNF324 (zinc finger protein 324)
